# CEBPD (CCAAT enhancer binding protein delta)

Organism: Homo sapiens
Source: ChEA3 tissue library, ovary
Content: genes co-expressed with the factor in samples of this tissue

Co-expressed genes (300):
CSF1, IGFBP1, IFNL3, CLEC4E, RP11-493L12.6, IFI35, NFKB2, IER3, ISM2, ICAM3, IRF7, LARP7P3, PANX2, RAP2CP1, F8A2, ISG15, IFNL1, PFKFB3, NYAP1, HELZ2, FEZF2, DHX58, ADM, RBCK1, HMOX1,
CEBPB, IL6, GDF15, IGFN1, IL38, SLCO4A1, ANGPTL4, NEURL3, AC008069.2, CDY4P, JOSD2, ZC3H12A, ZGLP1, PARP10, CYBA, ENO2, ICAM5, OGFR, CCM2L, CELA3A, CITED4, NDRG1, KIFC3, LIF, HAGH,
BCL3, PDLIM2, PPP1R16A, TSKU, IFNB1, AC006987.5, LOC440461, CCND3, OAS3, AC007325.2, IFNL2, TPRA1, PPP2R5B, FOXE1, MRPL53, GPRC5C, SULT1C2, AJM1, PCSK1N, MSRB1, AVP, BBC3, RP11-863N1.4, RP11-96C23.12, ESRRA,
SLC67A1, COL7A1, RELT, SEMA4A, DDIT4, CLDN2, LMF2, APOL1, CEP170B, ABCB6, FIBCD1, IER5L, LCN1P1, SLC27A3, CTD-2336O2.2, EPN2, STUM, FAM20C, MTND4P19, RP5-998G20.1, CRAT, SH2B2, SNTA1, PPP1R1A, BLVRB,
KNDC1, APOL2, SPP1, APBB1IP, ABCC3, ARHGEF10L, NFKBIZ, AC254788.1, PPP1R2P1, IFI6, PRR5, MTSS2, OASL, PLEKHM1, EHBP1L1, TOM1, ZFHX3, SPNS1, GALNT18, P2RY11, IGLV3-26, AC255361.1, RP11-309L24.4, PARP3, OSGIN1,
CX3CL1, SLC23A1, SYNGR3, RP11-616M22.9, MNMIP1, FAAP20, FUOM, TNFRSF1A, UTF1, CDK5, RHBDD3, PRTN3, DMTN, RPSAP35, PWWP2B, RAB24, ERAS, RP11-547L9.1, ERN1, PML, XDH, PNPLA2, ITGB3, PFKFB4, B3GNTL1P2,
SOD3, POR, CCN5, MAPKAPK5P1, ALDH3B1, RTN4RL2, P4HB, BCAR1, MAPK7, CEBPE, PRELID2P1, IRX3, GSTA8P, ISG20, DUSP5, RP1-298M8.1, CARD19, TNFAIP2, TOLLIP, OGDH, SMOX, BNIP3, SBNO2, RAB43, ARHGAP27,
TICAM1, GAL3ST1, ACP2, TAPBPL, GPT, HLA-C, SLC25A25, ICAM1, SLX1A, SEMA3B, MAP3K10, FCAMR, RP11-356M20.1, HES4, SMPD1, NKX2-4, PADI1, PPP1R3B, RP1-139G21.4, NFKBIA, SLC16A13, LRG1, ACADS, TOMM20P3, SLC30A1,
LEMD2, B3GNT9, ANAPC2, PRSS57, UNKL, GRIN2D, CXCL2, CSF2, HLA-B, UGT2A3P7, CACFD1, ARHGEF16, OR4A46P, TPI1P1, RBP4, STBD1, TNFRSF11B, ATG16L2, HLA-A, OR4D7P, DPYSL5, FAM219A, WBP2, DHRS13, DTX2,
PSMB10, OTUD5, SDF4, RP11-266E8.2, SNRPCP18, CNOT12, AKAP17A, ELOCP22, PPP1R3G, CD163, ALS2CL, CCNB1IP1P2, LRFN4, IL17RC, RP11-170L3.5, NEURL1, UNC93B1, MARCHF2, H2AC3P, WDR13, RNPEPL1, EML3, PYCARD, EPS8L2, TLE6,
SCT, AGTRAP, LASP1NB, USP18, MAMDC4, NPM1P47, RP11-307N16.7, MZT2A, TP53I13, RPL17P49, PLK3, GCHFR, TMEM102, PRODH, RNF112, CFD, CH17-223I5.1, EPAS1, RP11-813N20.2, PIGS, JUNB, STAB1, DDX41, AGXT, NKX2-3,
FLYWCH1, ACOT2, DENND3, PGAP6, TWF2, CYP27A1, UBXN6, SERINC2, TYMP, SGSM3, TMC5, HSPB1, SCAF1, TNFAIP3, ADORA2A, CSRNP1, PICK1, RPL38P4, TFR2, IFIT2, MARCO, TRIM16L, MIF, NLRC5, GGT1
